Organism: Homo sapiens
Source: miEAA, miRTarBase mature

microRNAs (27):
hsa-miR-3157-3p, hsa-miR-483-3p, hsa-miR-4699-3p, hsa-miR-1185-1-3p, hsa-miR-6792-3p, hsa-miR-144-3p, hsa-miR-4691-5p, hsa-miR-3667-3p, hsa-miR-6808-3p, hsa-miR-1185-2-3p, hsa-miR-155-3p, hsa-miR-590-5p, hsa-let-7f-2-3p, hsa-miR-660-3p, hsa-miR-6749-3p, hsa-miR-3935, hsa-miR-18a-3p, hsa-miR-7973, hsa-miR-5193, hsa-miR-3529-3p, hsa-miR-101-3p, hsa-miR-7977, hsa-miR-936, hsa-miR-21-5p, hsa-miR-6818-5p,
hsa-miR-1284, hsa-miR-18b-3p

microRNA set: C1orf147
